Organism: Bos taurus
Source: Gene Ontology annotations
Aspect: molecular function
Evidence codes: IBA biological aspect of ancestor; IEA electronic annotation

Genes annotated directly (4):
- CLCA1: enables, IEA; IBA
- CLCA3: enables, IEA; IBA
- LOC784768: enables, IEA; IBA
- TTYH1 (tweety family member 1): enables, IBA

Genes annotated directly: enables, IEA (8):
ANO1, ANO2, ANO5, ANO8, BEST3, BEST4, CLCA2, CLCA4

GO term: intracellularly calcium-gated chloride channel activity
Enables the transmembrane transfer of chloride by a channel that opens in response to stimulus by a calcium ion or ions. Transport by a channel involves catalysis of facilitated diffusion of a solute (by an energy-independent process) involving passage through a transmembrane aqueous pore or channel, without evidence for a carrier-mediated mechanism.
Identifier: GO:0005229
Synonyms: intracellular calcium activated chloride channel activity
Parent terms: is a chloride channel activity; is a ligand-gated monoatomic anion channel activity; is a intracellularly calcium-gated channel activity
